Organism: Homo sapiens
Source: Harmonizome dataset TargetScan Predicted Conserved microRNA Targets
Set type: microRNA
Association: target gene-microRNA associations predicted using conserved miRNA seed sequences
Measurement: association by computational motif search

Genes (11):
- CSF3 (colony stimulating factor 3)
- NEGR1 (neuronal growth regulator 1)
- MKX (mohawk homeobox)
- TCF20 (transcription factor 20)
- MYCL (MYCL proto-oncogene, bHLH transcription factor)
- TRAF3 (TNF receptor associated factor 3)
- FLT1 (fms related receptor tyrosine kinase 1)
- POU2F2 (POU class 2 homeobox 2)
- MIR1915HG (MIR1915 host gene)
- CUX1 (cut like homeobox 1)
- PODNL1 (podocan like 1)

Gene list: hsa-miR-662
microRNA 662. microRNAs (miRNAs) are short (20-24 nt) non-coding RNAs that are involved in post-transcriptional regulation of gene expression in multicellular organisms by affecting both the stability and translation of mRNAs. miRNAs are transcribed by RNA polymerase II as part of capped and polyadenylated primary transcripts (pri-miRNAs) that can be either protein-coding or non-coding. The primary transcript is cleaved by the Drosha ribonuclease III enzyme to produce an approximately 70-nt stem-loop precursor miRNA (pre-miRNA), which is further cleaved by the cytoplasmic Dicer ribonuclease to generate the mature miRNA and antisense miRNA star (miRNA*) products. The mature miRNA is incorporated into a RNA-induced silencing complex (RISC), which recognizes target mRNAs through imperfect base pairing with the miRNA and most commonly results in translational inhibition or destabilization of the target mRNA. The RefSeq represents the predicted microRNA stem-loop. [provided by RefSeq, Sep 2009] (NCBI Entrez Gene Database, 724032)
Link: http://www.targetscan.org/cgi-bin/targetscan/vert_70/targetscan.cgi?mirg=hsa-miR-662
